Organism: Mus musculus
Source: miEAA, miRTarBase mature

microRNAs (25):
- mmu-miR-466m-3p
- mmu-miR-181a-5p
- mmu-miR-377-3p
- mmu-miR-9-5p
- mmu-miR-19b-3p
- mmu-miR-301b-3p
- mmu-miR-669c-3p
- mmu-miR-6913-3p
- mmu-miR-466q
- mmu-miR-532-5p
- mmu-miR-362-3p
- mmu-miR-342-3p
- mmu-miR-466i-3p
- mmu-miR-6901-3p
- mmu-miR-466o-3p
- mmu-miR-466f-3p
- mmu-miR-329-3p
- mmu-miR-467f
- mmu-miR-34b-5p
- mmu-miR-1936
- mmu-miR-320-5p
- mmu-miR-7028-3p
- mmu-miR-425-5p
- mmu-miR-676-5p
- mmu-miR-3108-5p

microRNA set: Prrg3
